Organism: Homo sapiens
Source: DisGeNET, all sources
Class: Neoplastic Process

Score 0.3 or more (19):
MSH2 ATM BARD1 CDH1 CDKN1B CTNNA1 EPHX1 MSH3 PTPRJ RPS20 SMARCA4 XRCC4 EXO1 CHEK2 FAN1 MLH3 SEMA4A NFKBIZ PALB2

Score 0.1 to 0.3 (5):
MSH6 MLH1 PMS2 RAD51D FBXO11

Disease: Colorectal cancer, hereditary nonpolyposis, type 1
UMLS: C2936783
